Organism: Homo sapiens
Source: Human Phenotype Ontology gene annotations

Genes with this phenotype in their diseases (135):
- MMUT (methylmalonyl-CoA mutase): Vitamin B12-unresponsive methylmalonic acidemia type mut0 (ORPHA:289916, occasional)
- ABCA12 (ATP binding cassette subfamily A member 12): Lamellar ichthyosis (ORPHA:313, very rare)
- MRTFA (myocardin related transcription factor A): immunodeficiency 66 (OMIM:618847, 1/1)
- COX8A (cytochrome c oxidase subunit 8A): mitochondrial complex IV deficiency, nuclear type 15 (OMIM:619059, 1/1)
- SASH3 (SAM and SH3 domain containing 3): immunodeficiency 102 (OMIM:301082, 3/4)
- ALG12 (ALG12 alpha-1,6-mannosyltransferase): ALG12-CDG (ORPHA:79324, very rare)
- IDH1 (isocitrate dehydrogenase (NADP(+)) 1): Metaphyseal chondromatosis with D-2-hydroxyglutaric aciduria (ORPHA:99646, occasional)
- ACTG2 (actin gamma 2, smooth muscle): Megacystis-microcolon-intestinal hypoperistalsis syndrome (ORPHA:2241, occasional)
- ABCD1 (ATP binding cassette subfamily D member 1): Hirschsprung disease (ORPHA:388, occasional)
- GALM (galactose mutarotase): Galactose mutarotase deficiency (ORPHA:570422, very rare)
- NUDCD3 (NudC domain containing 3): Omenn syndrome (ORPHA:39041, occasional)
- SREBF1 (sterol regulatory element binding transcription factor 1): Hirschsprung disease (ORPHA:388, occasional)
- RAG2 (recombination activating 2): Omenn syndrome (ORPHA:39041, occasional); Omenn syndrome (OMIM:603554, 2/2)
- LAMA3 (laminin subunit alpha 3): Severe generalized junctional epidermolysis bullosa (ORPHA:79404, occasional)
- C1QB (complement C1q B chain): C1q Deficiency 2 (OMIM:620321, 1/3)
- NOTCH3 (notch receptor 3): autosomal recessive cerebral arteriopathy with subcortical infarcts and leukoencephalopathy 1 (OMIM:621295, 1/1)
- STK4 (serine/threonine kinase 4): combined immunodeficiency due to STK4 deficiency (OMIM:614868, 2/3)
- PIK3CD (phosphatidylinositol-4,5-bisphosphate 3-kinase catalytic subunit delta): Autosomal non-syndromic agammaglobulinemia (ORPHA:33110, occasional)
- HMOX1 (heme oxygenase 1): heme oxygenase 1 deficiency (OMIM:614034, 1/1)
- NCF4 (neutrophil cytosolic factor 4): Chronic granulomatous disease (ORPHA:379, occasional)
- ELANE (elastase, neutrophil expressed): Cyclic neutropenia (ORPHA:2686, very rare)
- IGHG2 (immunoglobulin heavy constant gamma 2 (G2m marker)): Recurrent infections associated with rare immunoglobulin isotypes deficiency (ORPHA:183675, very rare)
- SFTPB (surfactant protein B): Pediatric acute respiratory distress syndrome (ORPHA:685082, very rare)
- AP1S3 (adaptor related protein complex 1 subunit sigma 3): Generalized pustular psoriasis (ORPHA:247353, very rare)
- MNX1 (motor neuron and pancreas homeobox 1): Currarino triad (OMIM:176450)
- RFX5 (regulatory factor X5): MHC class II deficiency 3 (OMIM:620816, 4/6)
- CD79B (CD79b molecule): Autosomal non-syndromic agammaglobulinemia (ORPHA:33110, occasional)
- GJB6 (gap junction protein beta 6): KID syndrome (ORPHA:477, very rare)
- IL36RN (interleukin 36 receptor antagonist): Generalized pustular psoriasis (ORPHA:247353, very rare)
- NRTN (neurturin): Hirschsprung disease (ORPHA:388, occasional)
- DOCK8 (dedicator of cytokinesis 8): combined immunodeficiency due to DOCK8 deficiency (OMIM:243700, 23/79)
- SDR9C7 (short chain dehydrogenase/reductase family 9C member 7): Lamellar ichthyosis (ORPHA:313, very rare)
- SULT2B1 (sulfotransferase family 2B member 1): Lamellar ichthyosis (ORPHA:313, very rare)
- SMO (smoothened, frizzled class receptor): Hirschsprung disease (ORPHA:388, occasional)
- EDNRB (endothelin receptor type B): Hirschsprung disease (ORPHA:388, occasional)
- AIRE (autoimmune regulator): autoimmune polyendocrine syndrome type 1 (OMIM:240300, 2/9)
- CYBC1 (cytochrome b-245 chaperone 1): Chronic granulomatous disease (ORPHA:379, occasional)
- MYD88 (MYD88 innate immune signal transduction adaptor): pyogenic bacterial infections due to MyD88 deficiency (OMIM:612260, 1/9)
- CYBB (cytochrome b-245 beta chain): Chronic granulomatous disease (ORPHA:379, occasional)
- FOXN1 (forkhead box N1): T-cell immunodeficiency with thymic aplasia (ORPHA:83471, occasional)
- LAMB3 (laminin subunit beta 3): Severe generalized junctional epidermolysis bullosa (ORPHA:79404, occasional)
- COPZ1 (coat protein complex I subunit zeta 1): severe congenital neutropenia 12 (OMIM:621439, 1/1)
- WAS (WASP actin nucleation promoting factor): Wiskott-Aldrich syndrome (OMIM:301000, 13/154); Wiskott-Aldrich syndrome (ORPHA:906, occasional)
- CD27 (CD27 molecule): lymphoproliferative syndrome 2 (OMIM:615122, 1/17)
- SBDS (SBDS ribosome maturation factor): Shwachman-Diamond syndrome (ORPHA:811, very rare)
- FOXP3 (forkhead box P3): Immune dysregulation-polyendocrinopathy-enteropathy-X-linked syndrome (ORPHA:37042, very rare)
- LMOD1 (leiomodin 1): megacystis-microcolon-intestinal hypoperistalsis syndrome 3 (OMIM:619362, 1/1); Megacystis-microcolon-intestinal hypoperistalsis syndrome (ORPHA:2241, occasional)
- IL7R (interleukin 7 receptor): Omenn syndrome (ORPHA:39041, occasional)
- PSMB10 (proteasome 20S subunit beta 10): Omenn syndrome (ORPHA:39041, occasional)
- RAC2 (Rac family small GTPase 2): immunodeficiency 73b with defective neutrophil chemotaxis and lymphopenia (OMIM:618986, 1/3)
- G6PC3 (glucose-6-phosphatase catalytic subunit 3): autosomal recessive severe congenital neutropenia due to G6PC3 deficiency (OMIM:612541, 2/12)
- RAG1 (recombination activating 1): Omenn syndrome (ORPHA:39041, occasional); Omenn syndrome (OMIM:603554, 2/2); Atypical/leaky severe combined immunodeficiency due to partial RAG defect (ORPHA:231154, very frequent)
- PGM3 (phosphoglucomutase 3): PGM3-CDG (ORPHA:443811, frequent)
- FCGR3B (Fc gamma receptor IIIb): Neonatal alloimmune neutropenia (ORPHA:464370, occasional)
- RMRP (RNA component of mitochondrial RNA processing endoribonuclease): Omenn syndrome (ORPHA:39041, occasional)
- PEX1 (peroxisomal biogenesis factor 1): peroxisome biogenesis disorder 1A (Zellweger) (OMIM:214100, 1/1)
- SEC61A1 (SEC61 translocon subunit alpha 1): severe congenital neutropenia 11 (OMIM:620674, 1/1); immunodeficiency, common variable, 15 (OMIM:620670, 1/11)
- RNU6ATAC (RNA, U6atac small nuclear): Mendez-Johnson immunoneurologic syndrome (OMIM:621585, 1/1)
- BTK (Bruton tyrosine kinase): Bruton-type agammaglobulinemia (OMIM:300755, 16/19); X-linked agammaglobulinemia (ORPHA:47, frequent)
- RET (ret proto-oncogene): Hirschsprung disease (ORPHA:388, occasional)
- TFRC (transferrin receptor): TFRC-related combined immunodeficiency (OMIM:616740, 5/14)
- CYP4F22 (cytochrome P450 family 4 subfamily F member 22): Lamellar ichthyosis (ORPHA:313, very rare)
- TREX1 (three prime repair exonuclease 1): Retinal vasculopathy with cerebral leukoencephalopathy and systemic manifestations (ORPHA:247691, occasional)
- LRBA (LPS responsive beige-like anchor protein): combined immunodeficiency due to LRBA deficiency (OMIM:614700, 1/1)
- ALG1 (ALG1 chitobiosyldiphosphodolichol beta-mannosyltransferase): ALG1-CDG (ORPHA:79327, occasional)
- HLA-B (major histocompatibility complex, class I, B): Stevens-Johnson syndrome (ORPHA:36426, occasional)
- RFXANK (regulatory factor X associated ankyrin containing protein): MHC class II deficiency 2 (OMIM:620815, 2/2)
- NEUROG3 (neurogenin 3): congenital malabsorptive diarrhea 4 (OMIM:610370, 1/1)
- MYLK (myosin light chain kinase): Megacystis-microcolon-intestinal hypoperistalsis syndrome (ORPHA:2241, occasional)
- TGM1 (transglutaminase 1): Lamellar ichthyosis (ORPHA:313, very rare)
- BLNK (B cell linker): Autosomal non-syndromic agammaglobulinemia (ORPHA:33110, occasional)
- ABCA3 (ATP binding cassette subfamily A member 3): Pediatric acute respiratory distress syndrome (ORPHA:685082, very rare)
- ECE1 (endothelin converting enzyme 1): Hirschsprung disease (ORPHA:388, occasional)
- FBXO22 (F-box protein 22): Tayoun-Maawali syndrome (OMIM:621184, 2/14)
- ERBB2 (erb-b2 receptor tyrosine kinase 2): Hirschsprung disease (ORPHA:388, occasional)
- CXCR4 (C-X-C motif chemokine receptor 4): WHIM syndrome (ORPHA:51636, very rare)
- LRRC8A (leucine rich repeat containing 8 VRAC subunit A): Autosomal non-syndromic agammaglobulinemia (ORPHA:33110, occasional)
- SEL1L (SEL1L adaptor subunit of SYVN1 ubiquitin ligase): neurodevelopmental disorder with hypotonia, poor growth, dysmorphic facies, and agammaglobulinemia (OMIM:621068, 1/1)
- APC (APC regulator of Wnt signaling pathway): Desmoid tumor (ORPHA:873, occasional)
- SEMA3D (semaphorin 3D): Hirschsprung disease (ORPHA:388, occasional)
- ASPRV1 (aspartic peptidase retroviral like 1): Lamellar ichthyosis (ORPHA:313, very rare)
- HYOU1 (hypoxia up-regulated 1): granulocytopenia with immunoglobulin abnormality (OMIM:233600, 1/1)
- YARS1 (tyrosyl-tRNA synthetase 1): neurologic, endocrine, and pancreatic disease, multisystem, infantile-onset 2 (OMIM:619418, 3/7)
- ATP7A (ATPase copper transporting alpha): Hirschsprung disease (ORPHA:388, occasional); Menkes disease (ORPHA:565, occasional)
- IGHM (immunoglobulin heavy constant mu): Autosomal non-syndromic agammaglobulinemia (ORPHA:33110, occasional)
- MYH11 (myosin heavy chain 11): Megacystis-microcolon-intestinal hypoperistalsis syndrome (ORPHA:2241, occasional)
- FOCAD (focadhesin): liver disease, severe congenital (OMIM:619991, 3/14)
- DNAJC21 (DnaJ heat shock protein family (Hsp40) member C21): Shwachman-Diamond syndrome (ORPHA:811, very rare)
- GJB2 (gap junction protein beta 2): KID syndrome (ORPHA:477, very rare)
- EFL1 (elongation factor like GTPase 1): Shwachman-Diamond syndrome (ORPHA:811, very rare)
- NCF1 (neutrophil cytosolic factor 1): Chronic granulomatous disease (ORPHA:379, occasional)
- AK2 (adenylate kinase 2): reticular dysgenesis (OMIM:267500); Reticular dysgenesis (ORPHA:33355, very frequent)
- KRT5 (keratin 5): epidermolysis bullosa simplex 2d, generalized, intermediate or severe, autosomal recessive (OMIM:619599, 1/1); Autosomal dominant generalized epidermolysis bullosa simplex, severe form (ORPHA:79396, occasional)
- IGLL1 (immunoglobulin lambda like polypeptide 1): Autosomal non-syndromic agammaglobulinemia (ORPHA:33110, occasional)
- SAMD9 (sterile alpha motif domain containing 9): MIRAGE syndrome (OMIM:617053, 2/11)
- FERMT3 (FERM domain containing kindlin 3): leukocyte adhesion deficiency 3 (OMIM:612840)
- CTCF (CCCTC-binding factor): CTCF-related neurodevelopmental disorder (ORPHA:363611, occasional)
- LIPN (lipase family member N): Lamellar ichthyosis (ORPHA:313, very rare)
- IL2RG (interleukin 2 receptor subunit gamma): T-B+NK- severe combined immunodeficiency due to gamma chain deficiency (ORPHA:276, frequent); Omenn syndrome (ORPHA:39041, occasional)
- PEX19 (peroxisomal biogenesis factor 19): peroxisome biogenesis disorder 12A (Zellweger) (OMIM:614886, 1/1)
- CD79A (CD79a molecule): Autosomal non-syndromic agammaglobulinemia (ORPHA:33110, occasional)
- IGKC (immunoglobulin kappa constant): Recurrent infections associated with rare immunoglobulin isotypes deficiency (ORPHA:183675, very rare)
- KRT14 (keratin 14): Autosomal dominant generalized epidermolysis bullosa simplex, severe form (ORPHA:79396, occasional)
- ALOX12B (arachidonate 12-lipoxygenase, 12R type): Lamellar ichthyosis (ORPHA:313, very rare)
- EDN3 (endothelin 3): Hirschsprung disease (ORPHA:388, occasional)
- LAMC2 (laminin subunit gamma 2): Severe generalized junctional epidermolysis bullosa (ORPHA:79404, occasional)
- PKP1 (plakophilin 1): Ectodermal dysplasia-skin fragility syndrome (ORPHA:158668, occasional)
- SPINK5 (serine peptidase inhibitor Kazal type 5): Netherton syndrome (OMIM:256500, 7/11)
- DCLRE1C (DNA cross-link repair 1C): Omenn syndrome (ORPHA:39041, occasional); Omenn syndrome (OMIM:603554, 2/2); severe combined immunodeficiency due to DCLRE1C deficiency (OMIM:602450, 1/1)
- RNF13 (ring finger protein 13): RNF13-related severe early-onset epileptic encephalopathy (ORPHA:544503, occasional)
- NFKB2 (nuclear factor kappa B subunit 2): Deficiency in anterior pituitary function-variable immunodeficiency syndrome (ORPHA:293978, occasional)
- SFTPC (surfactant protein C): Pediatric acute respiratory distress syndrome (ORPHA:685082, very rare)
- IKZF1 (IKAROS family zinc finger 1): Stevens-Johnson syndrome (ORPHA:36426, occasional)
- DEF6 (DEF6 guanine nucleotide exchange factor): immunodeficiency 87 and autoimmunity (OMIM:619573, 1/3)
- CHD7 (chromodomain helicase DNA binding protein 7): Omenn syndrome (ORPHA:39041, occasional)
- ADA (adenosine deaminase): Omenn syndrome (ORPHA:39041, occasional)
- CYBA (cytochrome b-245 alpha chain): Chronic granulomatous disease (ORPHA:379, occasional)
- DEPDC5 (DEP domain containing 5, GATOR1 subcomplex subunit): developmental and epileptic encephalopathy 111 (OMIM:620504, 1/1)
- SMARCD2 (SWI/SNF related BAF chromatin remodeling complex subunit D2): specific granule deficiency 2 (OMIM:617475, 4/4)
- STIM1 (stromal interaction molecule 1): combined immunodeficiency due to STIM1 deficiency (OMIM:612783, 3/3)
- SPI1 (Spi-1 proto-oncogene): Autosomal non-syndromic agammaglobulinemia (ORPHA:33110, occasional)
- CTLA4 (cytotoxic T-lymphocyte associated protein 4): Autoimmune lymphoproliferative syndrome due to CTLA4 haploinsuffiency (ORPHA:436159, occasional); autoimmune lymphoproliferative syndrome due to CTLA4 haploinsufficiency (OMIM:616100, 10/128)
- VPS33A (VPS33A core subunit of CORVET and HOPS complexes): mucopolysaccharidosis-plus syndrome (OMIM:617303, 1/5); Mucopolysaccharidosis-like syndrome with congenital heart defects and hematopoietic disorders (ORPHA:505248, occasional)
- SEMA3C (semaphorin 3C): Hirschsprung disease (ORPHA:388, occasional)
- NCF2 (neutrophil cytosolic factor 2): Chronic granulomatous disease (ORPHA:379, occasional)
- GALT (galactose-1-phosphate uridylyltransferase): Classic galactosemia (ORPHA:79239, occasional)
- GDNF (glial cell derived neurotrophic factor): Hirschsprung disease (ORPHA:388, occasional)
- ALOXE3 (arachidonate epidermal lipoxygenase 3): Lamellar ichthyosis (ORPHA:313, very rare)
- ERBB3 (erb-b2 receptor tyrosine kinase 3): Hirschsprung disease (ORPHA:388, occasional)
- TCF3 (transcription factor 3): Autosomal non-syndromic agammaglobulinemia (ORPHA:33110, occasional)
- CTNNB1 (catenin beta 1): Desmoid tumor (ORPHA:873, occasional)
- CD40LG (CD40 ligand): hyper-IgM syndrome type 1 (OMIM:308230, 8/56)
- NIPAL4 (NIPA like domain containing 4): Lamellar ichthyosis (ORPHA:313, very rare)
- PIK3R1 (phosphoinositide-3-kinase regulatory subunit 1): Autosomal non-syndromic agammaglobulinemia (ORPHA:33110, occasional)
- EXTL3 (exostosin like glycosyltransferase 3): immunoskeletal dysplasia with neurodevelopmental abnormalities (OMIM:617425, 1/1)

Further genes annotated to more specific terms (4):
- ALDH3A2 (aldehyde dehydrogenase 3 family member A2)
- COG4 (component of oligomeric golgi complex 4)
- IKBKG (inhibitor of nuclear factor kappa B kinase regulatory subunit gamma)
- SERAC1 (serine active site containing 1)

Phenotype: Sepsis
Sepsis is defined as life-threatening organ dysfunction caused by a dysregulated host response to infection.
Identifier: HP:0100806
Synonyms: Infection in blood stream
Parent terms: is a Unusual infection
Child terms with annotated genes: Recurrent sepsis (3); Neonatal sepsis (7); Bacterial sepsis (1); Fungal sepsis (1)
